# PMC6162436 F3

Organism: Homo sapiens
Source: Enrichr library PFOCR Pathways 2023
Set type: genes read from a pathway figure of a published paper
Resource: https://pfocr.wikipathways.org/

Genes (11):
- CCN2 (cellular communication network factor 2)
- LATS1 (large tumor suppressor kinase 1)
- AXL (AXL receptor tyrosine kinase)
- MST1 (macrophage stimulating 1)
- GSK3B (glycogen synthase kinase 3 beta)
- AMOTL2 (angiomotin like 2)
- AJUBA (ajuba LIM protein)
- GRB2 (growth factor receptor bound protein 2)
- LATS2 (large tumor suppressor kinase 2)
- IRS1 (insulin receptor substrate 1)
- AMOTL1 (angiomotin like 1)

Study: PMC6162436
